Micrurus mipartitus: curated Gene Ontology annotations
Source: UniProt-GOA
Evidence codes: EXP inferred from experiment; IDA direct assay; ISS sequence or structural similarity

A2-type glycerophospholipase activity (molecular function, GO:0004623)
- C0HKB9 (Basic phospholipase A2): enables, EXP PMID:21963438; enables, EXP PMID:28315380

L-amino-acid oxidase activity (molecular function, GO:0001716)
- A0A2U8QPE6 (L-amino acid oxidase): enables, EXP PMID:29900074; enables, EXP PMID:31129208

acetylcholine receptor inhibitor activity (molecular function, GO:0030550)
- B3EWF8 (Mipartoxin-1): enables, IDA

toxin activity (molecular function, GO:0090729)
- B3EWF8: enables, IDA in interaction with taxon 9031 PMID:22677806; enables, IDA in interaction with taxon 10090 PMID:22677806

extracellular region (cellular component, GO:0005576)
- A0A2U8QPE6: located in, EXP PMID:29900074
- B3EWF8: located in, IDA PMID:22677806
- A0A2P1BSS9 (Mipartoxin-2): located in, ISS
- A0A2P1BSS8 (Mipartoxin-4): located in, ISS
- A0A2P1BSU3 (Mipartoxin-3): located in, ISS
- C0HJR1 (Micrurotoxin 1): located in, EXP PMID:25675485
- C0HKB9: located in, EXP PMID:21963438; located in, EXP PMID:28315380
- C0HJR2 (Micrurotoxin 2): located in, EXP PMID:25675485
- A0A2P1BST7 (Mipartoxin-1A): located in, ISS

venom-mediated paralysis (biological process, GO:0044616)
- B3EWF8: involved in, IDA PMID:22677806

venom-mediated perturbation of G protein-coupled receptor signaling pathway (biological process, GO:0044513)
- B3EWF8: involved in, IDA PMID:22677806
